# mRNA binding

Organism: Candida tropicalis MYA-3404
Source: Gene Ontology annotations
Aspect: molecular function
Evidence codes: IEA electronic annotation

Binding to messenger RNA (mRNA), an intermediate molecule between DNA and protein. mRNA includes UTR and coding sequences, but does not contain introns.

Genes annotated directly (1):
- SHE3 (She3p): enables, IEA

Identifier: GO:0003729
Parent terms: is a RNA binding
